# MYB30 binding targets

Organism: Arabidopsis thaliana
Source: Plant Cistrome DAP-seq (O'Malley et al. 2016)
Assay: DAP-seq on PCR-amplified, unmethylated leaf genomic DNA
Peaks: 2178
Target rule: peak summit from 1,000 bp upstream to 200 bp downstream of the gene start

Genes with a peak near their start (609):
ABCG20, ABCG6, ACLA-2, ACLB-1, ADS1, ADS4, ADT6, AFB2, AGP41, AIG2, AK-LYS1, ALDH3F1, AMS, ANX2, APG7, ARI8, ARLA1B, ASP5, AT1G02770, AT1G03040, AT1G04230, AT1G04670, AT1G04800, AT1G04810, AT1G05780,
AT1G05980, AT1G06260, AT1G06265, AT1G06270, AT1G06960, AT1G07728, AT1G07795, AT1G09320, AT1G11360, AT1G14345, AT1G16480, AT1G18735, AT1G19310, AT1G19970, AT1G19980, AT1G20220, AT1G20270, AT1G20280, AT1G20760, AT1G21530, AT1G21975, AT1G22067, AT1G22410, AT1G22470, AT1G22800,
AT1G24062, AT1G24600, AT1G26208, AT1G26815, AT1G28000, AT1G28680, AT1G29490, AT1G29500, AT1G29880, AT1G31130, AT1G33670, AT1G34220, AT1G35420, AT1G35545, AT1G35830, AT1G36745, AT1G36942, AT1G44970, AT1G47389, AT1G47970, AT1G48740, AT1G48750, AT1G48830, AT1G48840, AT1G49380,
AT1G49580, AT1G51745, AT1G52630, AT1G53340, AT1G53345, AT1G53530, AT1G54610, AT1G56230, AT1G58060, AT1G58070, AT1G60910, AT1G61840, AT1G62030, AT1G66480, AT1G67190, AT1G67700, AT1G69080, AT1G69130, AT1G69150, AT1G71691, AT1G72110, AT1G72120, AT1G73090, AT1G73350, AT1G73655,
AT1G74050, AT1G74055, AT1G74790, AT1G75460, AT1G75891, AT1G77170, AT1G77480, AT1G78110, AT1G80230, AT1G80320, AT1G80610, AT1G80620, AT2G01010, AT2G01023, AT2G02060, AT2G03980, AT2G04400, AT2G05530, AT2G05540, AT2G05752, AT2G05755, AT2G06500, AT2G07687, AT2G08986, AT2G10975,
AT2G11522, AT2G13272, AT2G13422, AT2G14520, AT2G14860, AT2G15690, AT2G17140, AT2G17340, AT2G17580, AT2G17680, AT2G17723, AT2G17972, AT2G18970, AT2G19680, AT2G21237, AT2G21990, AT2G22370, AT2G22420, AT2G22650, AT2G22660, AT2G23910, AT2G24310, AT2G24700, AT2G25190, AT2G28330,
AT2G28940, AT2G30530, AT2G30850, AT2G32785, AT2G33051, AT2G33705, AT2G33760, AT2G34970, AT2G35490, AT2G36500, AT2G37500, AT2G38544, AT2G38550, AT2G38600, AT2G39110, AT2G40450, AT2G40802, AT2G41170, AT2G42060, AT2G42150, AT2G43137, AT2G43138, AT2G43160, AT2G43260, AT2G43720,
AT2G44130, AT2G44320, AT2G44330, AT2G44430, AT2G44630, AT2G45300, AT2G46420, AT2G47530, AT2G47630, AT2G48130, AT3G02390, AT3G02880, AT3G04590, AT3G05390, AT3G05400, AT3G06150, AT3G06240, AT3G06670, AT3G08890, AT3G09570, AT3G09980, AT3G10185, AT3G10910, AT3G10912, AT3G10930,
AT3G10986, AT3G11000, AT3G11150, AT3G11160, AT3G11210, AT3G11285, AT3G12900, AT3G13240, AT3G13590, AT3G13990, AT3G14330, AT3G14340, AT3G14380, AT3G15010, AT3G15534, AT3G16175, AT3G16750, AT3G16760, AT3G16940, AT3G17130, AT3G18930, AT3G20898, AT3G22540, AT3G23450, AT3G23460,
AT3G24030, AT3G24510, AT3G24850, AT3G25221, AT3G25640, AT3G25795, AT3G26235, AT3G26616, AT3G27570, AT3G27600, AT3G30235, AT3G41761, AT3G41979, AT3G42390, AT3G42728, AT3G43829, AT3G44765, AT3G45580, AT3G46450, AT3G48115, AT3G49220, AT3G49820, AT3G50150, AT3G50340, AT3G50840,
AT3G51642, AT3G51644, AT3G51650, AT3G53100, AT3G54085, AT3G57790, AT3G58800, AT3G58830, AT3G60180, AT3G60238, AT3G60450, AT3G60770, AT3G60780, AT3G61320, AT3G61389, AT3G61390, AT3G61750, AT3G61755, AT3G66652, AT4G00005, AT4G01740, AT4G02340, AT4G02410, AT4G02465, AT4G03100,
AT4G03113, AT4G03827, AT4G04670, AT4G05090, AT4G06534, AT4G06536, AT4G06599, AT4G08270, AT4G08868, AT4G09587, AT4G09810, AT4G09880, AT4G11290, AT4G11911, AT4G12870, AT4G13450, AT4G13790, AT4G13820, AT4G13960, AT4G14301, AT4G14320, AT4G14746, AT4G15120, AT4G15140, AT4G15545,
AT4G17215, AT4G17280, AT4G18970, AT4G19045, AT4G19240, AT4G20030, AT4G21323, AT4G22753, AT4G22820, AT4G23205, AT4G23760, AT4G23860, AT4G24130, AT4G24750, AT4G25660, AT4G26542, AT4G26820, AT4G26880, AT4G27020, AT4G29030, AT4G29980, AT4G30470, AT4G30680, AT4G30690, AT4G31070,
AT4G31760, AT4G33420, AT4G33960, AT4G34140, AT4G36105, AT4G36610, AT4G36648, AT4G39560, AT4G39756, AT4G40045, AT5G02580, AT5G03620, AT5G03837, AT5G04060, AT5G04160, AT5G05640, AT5G05890, AT5G06010, AT5G06440, AT5G06700, AT5G09480, AT5G09850, AT5G09880, AT5G10160, AT5G14035,
AT5G14090, AT5G14410, AT5G14530, AT5G14940, AT5G15870, AT5G15880, AT5G16330, AT5G16340, AT5G16720, AT5G19190, AT5G19390, AT5G19950, AT5G22100, AT5G22355, AT5G23460, AT5G23760, AT5G24760, AT5G24890, AT5G25340, AT5G25640, AT5G25750, AT5G26060, AT5G26070, AT5G27980, AT5G28690,
AT5G29054, AT5G35100, AT5G37430, AT5G37550, AT5G39010, AT5G39020, AT5G39470, AT5G40405, AT5G41675, AT5G42740, AT5G42840, AT5G43190, AT5G46080, AT5G47400, AT5G48205, AT5G48210, AT5G48560, AT5G51780, AT5G52930, AT5G53100, AT5G53710, AT5G53720, AT5G54020, AT5G55320, AT5G55340,
AT5G58300, AT5G58400, AT5G58480, AT5G58495, AT5G58530, AT5G58920, AT5G59210, AT5G59330, AT5G60060, AT5G60310, AT5G60590, AT5G60710, AT5G61835, AT5G62210, AT5G63480, AT5G64110, AT5G67610, ATU2AF65A, BCAT-1, BCE2, BGLU24, BIO1, C4H, CAM6, CB5-B,
CBR, CEL5, CER2, CER4, CHX19, CIPK18, CLE7, CLPB4, COL2, CORI3, CPISCA, CPK34, CRH1, CRLK1, CXXS2, CYCD2;1, CYCP1;1, CYP71A28, CYP81D1, CYP86A1, CYP86A4, CYP86C1, CYP96A4, ddf2, DDL,
DHNAT1, DTX1, ECA1, EDA4, EDR1, ELM1, EMB1135, EMB1144, EMB2271, EMB3135, ERD2B, ERF1-3, ERF12, ERF71, ETG1, EXPB3, FAD2, FADA, FAP3, FAS4, FHL, FKBP13, G2484-1, GC5, GGT3,
GILP, GL2, GPAT5, GRP23, GSTF9, GUT2, HAC12, HB18, HCD1, HCF152, HHP1, HMGB5, HSK, HSP23.6-MITO, HTA12, HTH, IAA19, ICME-LIKE1, INDH, ING1, IRX3, J20, KCR2, KCS10, KCS12,
KPHMT1, KUP5, LAC16, LCR4, LCV1, LOS4, LP1, LpxK, LRB1, LSH7, LTP, LTP2, LTP3, LTP5, LTP6, LUG, LysoPL2, MEKK3, MFDX2, MFP2, MIR167b, MTHFR1, MYB53, MYB6, NAC036,
NAC053, NDT1, NF-YC4, NF-YC7, NPGR2, NS1, NUDT22, OEP16-3, OFP9, ORTHL, PAH1, PAL1, PAP29, PAS1, PAS2, PHO2, PHOS32, PHT2;1, PLP8, PME44, PMI1, PnsB5, PPI1, PREP2, PROPEP6,
PRP39-2, PRR1, PRS3, QWRF7, RAN3, RANGAP1, RAP2.6, RDM4, RECQSIM, RGTA1, RLK902, RLP27, ROP1, ROPGEF1, RPT2b, RPT3, RTFL15, RUB1, RUS6, RWA4, SCL30, SCPL15, scpl29, SD2-5, SEN1,
SGB1, SHM4, SMO2-1, SNOR108, SNOR37-2, SSR16, STO, SUB1, TAPX, TGA6, THO1, TIC110, TIL1, TLP6, TOM7-2, TPX1, TRM3, TRP1, TRS120, TRX-M4, UBA2A, UBQ9, UGT73B1, UMAMIT36, WAG1,
WIP2, WLIM2b, WRKY24, WRKY43, WRKY56, XCT, YLS5, ZAT6, ZFP4

Family: MYB
Product: myb domain protein 30
GEO sample: GSM1925436
